# TG(22:2(13Z,16Z)/20:5(5Z,8Z,11Z,14Z,17Z)/18:3(9Z,12Z,15Z))

Organism: Homo sapiens
Source: Harmonizome dataset HMDB Metabolites of Enzymes
Set type: metabolite
Association: protein-metabolite associations by manual literature curation
Measurement: association by literature curation

Genes (34):
- CD36 (CD36 molecule (CD36 blood group))
- PNLIP (pancreatic lipase)
- APOC3 (apolipoprotein C3)
- PLB1 (phospholipase B1)
- CETP (cholesteryl ester transfer protein)
- CEL (carboxyl ester lipase)
- MGLL (monoglyceride lipase)
- DGAT1 (diacylglycerol O-acyltransferase 1)
- APOA4 (apolipoprotein A4)
- APOE (apolipoprotein E)
- MOGAT3 (monoacylglycerol O-acyltransferase 3)
- CES1 (carboxylesterase 1)
- APOA1 (apolipoprotein A1)
- PNLIPRP1 (pancreatic lipase related protein 1)
- SLC27A1 (solute carrier family 27 member 1)
- LIPC (lipase C, hepatic type)
- APOB (apolipoprotein B)
- LIPA (lipase A, lysosomal acid type)
- LPL (lipoprotein lipase)
- DGAT2 (diacylglycerol O-acyltransferase 2)
- PNPLA3 (patatin like domain 3, 1-acylglycerol-3-phosphate O-acyltransferase)
- CPT1B (carnitine palmitoyltransferase 1B)
- MOGAT1 (monoacylglycerol O-acyltransferase 1)
- CPT2 (carnitine palmitoyltransferase 2)
- CPT1A (carnitine palmitoyltransferase 1A)
- PNPLA4 (patatin like domain 4, phospholipase and triacylglycerol lipase)
- P4HB (prolyl 4-hydroxylase subunit beta)
- PNLIPRP2 (pancreatic lipase related protein 2 (gene/pseudogene))
- MOGAT2 (monoacylglycerol O-acyltransferase 2)
- MTTP (microsomal triglyceride transfer protein)
- LIPG (lipase G, endothelial type)
- APOA5 (apolipoprotein A5)
- LIPF (lipase F, gastric type)
- LIPE (lipase E, hormone sensitive type)

Link: http://www.hmdb.ca/metabolites/HMDB54604
